Organism: Homo sapiens
Source: DSigDB
Evidence: approved drug, PubChem bioassay activity

Targets (23):
- AR (androgen receptor): Potency 0.7649 uM
- CYP2C9 (cytochrome P450 family 2 subfamily C member 9): IC50 10.0 uM
- CYP3A4 (cytochrome P450 family 3 subfamily A member 4): Potency 12.5893 uM
- ESR1 (estrogen receptor 1): Potency 3.0077 uM; Ratio Potency (uM) 13.4481 uM; Potency 18.9959 uM; Ratio Potency (uM) 22.5947 uM
- GPR55 (G protein-coupled receptor 55): IC50 0.908431 uM
- HTR5A (5-hydroxytryptamine receptor 5A)
- IL1B (interleukin 1 beta)
- MC4R (melanocortin 4 receptor)
- MCHR1 (melanin concentrating hormone receptor 1)
- MCL1 (MCL1 apoptosis regulator, BCL2 family member)
- NPBWR1 (neuropeptides B and W receptor 1)
- NPY1R (neuropeptide Y receptor Y1)
- NPY2R (neuropeptide Y receptor Y2)
- NR1H4 (nuclear receptor subfamily 1 group H member 4): Potency 33.4889 uM
- OPRD1 (opioid receptor delta 1)
- OPRK1 (opioid receptor kappa 1): IC50 2.437 uM
- OPRM1 (opioid receptor mu 1)
- RBBP9 (RB binding protein 9, serine hydrolase)
- SLC12A5 (solute carrier family 12 member 5)
- SLC6A3 (solute carrier family 6 member 3): IC50 2.208 uM
- TDP1 (tyrosyl-DNA phosphodiesterase 1): Potency 14.9631 uM
- TP53 (tumor protein p53): Potency 0.2714 uM; Ratio Potency (uM) 0.430132 uM; Ratio Potency (uM) 0.87418 uM; Potency 0.9439 uM
- TSHR (thyroid stimulating hormone receptor): Potency 1.2589 uM; Potency 2.5119 uM

Compound: bisacodyl
